Organism: Rattus norvegicus
Source: Alliance of Genome Resources disease annotations
Evidence codes: IEA electronic annotation

Associated genes (1):
- Klln (killin, p53-regulated DNA replication inhibitor): implicated via orthology, IEA based on KLLN (Hsa)

Disease: Cowden syndrome 4
A Cowden syndrome that has material basis in heterozygous germline hypermethylation of the KLLN gene on chromosome 10q23.
Identifier: DOID:0081000
Synonyms: CWS4
Parent terms: is a Cowden syndrome
